Organism: Schizosaccharomyces pombe
Source: Gene Ontology annotations
Aspect: biological process
Evidence codes: IEA electronic annotation; IMP mutant phenotype

Genes annotated directly (3):
- cid1 (terminal uridylyltransferase Cid1): involved in, IEA
- cid13 (cytoplasmic poly(A) polymerase Cid13): involved in, IEA
- crp79 (poly(A)-binding protein Crp79): involved in, IMP (happens during meiotic cell cycle) PMID:20531409

Further genes annotated to more specific terms (6):
atp25, csx1, ksg1, mot2, rnc1, sck1

GO term: negative regulation of mRNA catabolic process
Any process that stops, prevents or reduces the frequency, rate or extent of mRNA catabolic process.
Identifier: GO:1902373
Synonyms: down regulation of mRNA breakdown; down regulation of mRNA catabolic process; down regulation of mRNA catabolism; down regulation of mRNA degradation; down-regulation of mRNA breakdown; down-regulation of mRNA catabolic process
Parent terms: is a positive regulation of gene expression; is a regulation of mRNA catabolic process; is a negative regulation of RNA catabolic process; is a negative regulation of mRNA metabolic process
Regulates: negatively regulates mRNA catabolic process
Child terms with annotated genes: mRNA stabilization (5); negative regulation of nuclear mRNA surveillance of meiosis-specific transcripts (1); negative regulation of nuclear-transcribed mRNA catabolic process, deadenylation-dependent decay (3)
